Organism: Homo sapiens
Source: miEAA, miRPathDB GO Biological process mature

microRNAs (29):
- hsa-miR-22-3p
- hsa-miR-378h
- hsa-miR-331-3p
- hsa-miR-5681b
- hsa-miR-378f
- hsa-miR-378b
- hsa-miR-378c
- hsa-miR-126-3p
- hsa-miR-615-3p
- hsa-miR-4638-3p
- hsa-miR-203a-3p
- hsa-miR-378e
- hsa-miR-155-3p
- hsa-miR-378d
- hsa-miR-138-5p
- hsa-miR-27a-3p
- hsa-miR-210-3p
- hsa-miR-422a
- hsa-miR-378i
- hsa-miR-378a-3p
- hsa-miR-153-3p
- hsa-miR-133b
- hsa-miR-206
- hsa-miR-625-3p
- hsa-miR-200c-3p
- hsa-miR-223-3p
- hsa-miR-144-3p
- hsa-miR-155-5p
- hsa-miR-193b-3p

microRNA set: regulation of oxidative stress-induced intrinsic apoptotic signaling pathway
